Organism: Schizosaccharomyces pombe
Source: Gene Ontology annotations
Aspect: biological process
Evidence codes: IBA biological aspect of ancestor; IEA electronic annotation

Genes annotated directly (1):
- SPOM_SPBC21B10.09 (acetyl-CoA transporter): involved in, IEA; IBA

GO term: acetyl-CoA transmembrane transport
The process in which acetyl-CoA is transported across a membrane. Acetyl-CoA is a derivative of coenzyme A in which the sulfhydryl group is acetylated; it is a metabolite derived from several pathways (e.g. glycolysis, fatty acid oxidation, amino-acid catabolism) and is further metabolized by the tricarboxylic acid cycle. It is a key intermediate in lipid and terpenoid biosynthesis.
Identifier: GO:0035348
Synonyms: acetyl-CoA membrane transport
Parent terms: is a acetyl-CoA transport; is a purine-containing compound transmembrane transport
